Transcription factor: ZNF774 (zinc finger protein 774)
Species: Homo sapiens
Database: ChEA3 tissue library, ovary
Content: genes co-expressed with the factor in samples of this tissue

Co-expressed genes (300):
ACKR2, ATP6AP1L, CD226, WHAMMP2, AK2P2, RP11-622C24.1, CISH, RP11-249L12.1, CCDC42, IMMTP1, UPF3AP2, LRRC34P1, LIPT1P1, RP11-986E7.2, MTCO3P31, KRTAP21-4P, CEACAMP6, SYNDIG1L, KIAA1614, RP11-409K15.1, STARP1, RP11-671E7.1, RP11-184I16.3, C3orf85, KCTD16,
PRSS41, MPRIPP1, HLA-J, RP11-311D14.1, RP11-62C3.8, VPS26BP1, AKAP3, RPL23AP74, CTD-3105H18.14, TXLNB, RPL31P60, RP1-224A6.8, RP11-106E7.1, BRI3BPP1, ZNF19, DBF4P1, IMP3P2, MESTP3, GSTM3P2, HNRNPCP1, AC006195.2, RPL7P52, LIPE, PTTG3P, RP11-524L6.2,
RS1, ELL2P1, RP11-420K14.6, HSP90AA4P, RPEP3, RP3-468K18.7, RP1-168P16.3, GAPDHP15, MTND1P10, VDAC1P1, AC005033.6, EIF4BP3, RP11-155G15.3, ZC3H10, EIF4BP6, RP11-578F21.4, SPATA32, ALDH7A1P1, LRRC37A6P, H3C9P, ZNF732, RP11-556O9.4, CCDC28A, ADAD2, RP1-274L7.4,
LL0XNC01-221F2.2, GPR149, RP11-526A4.1, RP11-62E14.2, RP11-77K12.5, FTMT, ZIC3, CTA-963H5.5, KRT18P60, PDZPH1P, LAIR1, PTGES3L, RPS27P25, PTP4A2, AC018638.1, RPL7P49, ZNF442, TMEM14DP, TPTEP1, RP11-454P7.3, PROB1, RP11-606M12.1, SRP72P2, ENTR1P2, THUMPD1P1,
AC017081.1, AC017081.3, FAM227A, RP11-440J4.2, RPL4P6, OR2L1P, GZF1, ATP10B, MTCO1P28, RP11-126O22.9, OR5P3, NPM1P30, POLI, GLUD1P3, AL590235.1, RP11-8H2.1, RPS6KA5, RP11-153M7.3, BCORP1, RP11-6L6.2, MILR1, AC002429.5, GRK7, CRYZP1, CDK3,
PRDX2P3, BLACE, GUCA1A, SESN1, RP11-483E23.2, CYSLTR1, RP13-644M16.1, NR2E3, AL023875.1, LLNLF-187D8.1, PEX26, AL136097.1, TRIM24, HTRA4, ZNF875, HTATSF1P1, ZNF286B, TRGV2, TIMM23B, NKAIN3, AC004158.1, TSSC2, RP11-325P15.2, CTD-2033D24.2, TMEM212,
IDO2, PPFIA4, RP11-101E3.5, BNIP3P39, FBXL13, CYP2F1, GNAQP1, FKRP, FAM228B, MTRF1LP2, TOGARAM2, RP11-1415C14.4, ATAD3C, RP11-402J7.2, EEF1A1P25, AC002069.5, ZFP69B, RUSC1, TBL1Y, AC073333.1, NTPCR, RP11-1319K7.1, RP11-195E2.2, RRN3P3, IFT70A,
SAG, SLC22A25, INO80C, RP11-142C4.5, RPS10P14, C4orf36, XKRX, RP11-749H20.3, SREK1, LHFPL4, RP11-436M15.1, RP11-244F12.1, RP11-44M6.3, STAT6, FRK, WDPCP, CRPPA, FAM221A, LDHAL6FP, AC007256.5, PLPP4, TTC6, RBBP4P2, RPL23AP7, ARHGAP28,
YBX1P2, AC108925.1, CRACD, ZNF556, SLC35E3, USP36, FAM241A, TRIM72, RP11-286N22.8, AC109829.2, CTD-2006C1.10, ODF2L, RPLP0P2, DENND10P1, SPINK4, ZSCAN5DP, ASB3, CGREF1, SLC7A14, AC243945.1, DMC1, SFXN2, RP11-753G20.2, CREG2, TBC1D8B,
ZNF154, ZNF26, AC004813.1, ARHGAP22, NEUROD2, SCN3B, AC073065.3, PCDHA4, TRPM8, MORC4, CSTPP1, GATAD1, KPNA5, USHBP1, TMC2, HINFP, ZNF66, SSTR2, TMEM45A, ZC3H11D, FSIP2, KCNC4, PPIAP13, GABPB2, CASP16P,
ASB14, BDP1P, RP11-1264N5.1, HLA-V, ARHGAP42P5, CACNA1A, MARK2P4, HNRNPA1P72, RP11-391L3.5, BORCS8, XRCC2, TSLIG3C, RP13-104F24.1, GATAD2B, IKZF3, CLN5, RP11-697N18.3, GDPGP1, MX2, CLCN2, SPIRE2, KLHL33, RP11-815J4.6, NEDD4, AC109486.1,
CXCL12, RP11-134E15.2, RNF183, RPAP2, P2RX4, PPP4R1L, ZKSCAN3, RP11-640M9.4, CACNA1D, HSD11B1L, STK33, RP11-38O23.4, DPPA4, RP11-216M21.1, AP4S1, TCF23, CACNA1E, ACTR3B, LARGE1, RP11-1348G14.1, RPS11P6, ABCC9, YPEL4, ADAM32, RP4-635E18.9
